# GAMG

Organism: Homo sapiens
Source: Harmonizome dataset Sanger Dependency Map Cancer Cell Line Proteomics
Set type: cell line
Association: gene-cell line associations by differential expression of genes across cell lines
Measurement: protein expression by mass spectrometry

cell line derived from Glioblastoma Tumour (Cell Model Passports, SIDM01055)

Higher abundance (99):
ACOT9, ACTA1, ACTR1A, AKAP12, ARF4, ARF5, ARF6, ATP2B3, BAIAP2, BLM, C11orf68, CADM1, CDC42, CENPK, CNN3, CSE1L, CSNK2B, CTSA, CUL4B, DAGLB, DHX29, DPM3, DSTN, EIF3M, EIF6,
EMD, EML6, FAM117B, FLNA, FLNB, GNB4, GOSR2, GPATCH1, HCCS, HDAC4, HERC4, IFRD2, JPH1, KATNAL2, KPNA6, KRT84, LDHAL6B, LOC105373020, LRRC58, LRRC7, MAP4, MAVS, NCKAP1, PKMYT1, POLR3K,
PRKAA1, PRPS1, PSMD12, PSMD2, PSMD8, PTP4A2, PTPRJ, RAB28P1, RAB31, RAC1, RASAL2, RBM3, RPL15, RPL18, RPL18A, RPL21, RPL27, RPL3, RPL30, RPL32, RPL35A, RPL4, RPL7A, RPS10, RPS11,
RPS13, RPS15A, RPS16, RPS24, RPS4X, RPS9, SAR1B, SDC4, SH3BP4, SLC23A3, SLC4A7, SMAD3, SPCS3, SRSF4, SYPL1, TRAPPC12, TRAPPC5, TRIO, TRMT2B, UAP1, VCP, VWA8, WFS1, ZMYM3

Lower abundance (99):
ABAT, AFF4, ARGLU1, ARHGEF12, BARD1, BCAR3, BLOC1S2, BPNT1, BRD2, C11orf58, C19orf25, C5orf24, CCDC117, CDC42BPA, CENPC, CLMN, CNOT7, CNPY3, COA6, COL7A1, CPE, CSTF3, DDX28, DHX40, DNPH1,
EDIL3, ELP2, FOXK2, GATC, GGA3, GMIP, GOLPH3L, GTF2H5, HAUS7, HAX1, HMGA1, IL1RAP, KIFBP, MDN1, MED30, MIX23, MLLT1, MRPL57, MTFR1, MUC16, NPC2, NSMCE4A, NSUN4, NUP42, NVL,
OSGEPL1, P3H3, PCCB, PHRF1, PIK3C2A, PLAG1, PLEKHG3, PNKD, PNKP, POP7, PPM1D, PPP1R12C, PPP1R14B, PPP2CB, RAB2B, RAB3GAP2, RAB43, RAB4A, RABEP1, RBMS2, RCOR1, RPL22L1, SCO1, SCO2, SETD7,
SETMAR, SLC19A1, SMIM8, SMNDC1, SNUPN, SPNS1, SUPT5H, TCEAL4, TCF20, TINAGL1, TNIP1, TST, TTC22, TTYH3, VPS72, WDR37, WDR46, ZC3H11A, ZFAND3, ZNF229, ZNF385A, ZNF629, ZNF644, ZNF830

Link: https://cellmodelpassports.sanger.ac.uk/passports/SIDM01055
